microRNA set: PWWP2A
Species: Homo sapiens
Database: miEAA, NPInter mature

microRNAs (2):
hsa-miR-615-3p, hsa-miR-941
